proteasome core complex, beta-subunit complex
Drosophila melanogaster, Gene Ontology annotations

The proteasome core subcomplex that constitutes the two inner rings of the proteasome core complex. An example of this component is found in Mus musculus.

Identifier: GO:0019774
Parent terms: is a protein-containing complex; part of intracellular anatomical structure; part of proteasome core complex
Aspect: cellular component
Evidence codes: IBA biological aspect of ancestor; IEA electronic annotation; ISS sequence or structural similarity

Genes annotated directly (1):
- Prosbeta3 (Proteasome beta3 subunit): part of, IEA; ISS; IBA

Genes annotated directly: part of, ISS; IBA (12):
Prosbeta1, Prosbeta2, Prosbeta2R1, Prosbeta2R2, Prosbeta4, Prosbeta4R1, Prosbeta4R2, Prosbeta5, Prosbeta5R1, Prosbeta5R2, Prosbeta6, Prosbeta7
